GO term: xanthine oxidase activity
Species: Canis lupus familiaris
Database: Gene Ontology annotations
Description: Catalysis of the reaction: xanthine + H2O + O2 = urate + H2O2.
Identifier: GO:0004855
Parent terms: is a oxidoreductase activity, acting on CH or CH2 groups, oxygen as acceptor
Aspect: molecular function
Evidence codes: IEA electronic annotation

Genes annotated directly (1):
- XDH (xanthine dehydrogenase): enables, IEA
